Lman2
Mus musculus, miEAA, miRTarBase mature

microRNAs (2):
- mmu-miR-377-3p
- mmu-miR-342-3p
